microRNA set: NONMMUG039515
Species: Mus musculus
Database: miEAA, NPInter mature

microRNAs (16):
mmu-miR-103-3p mmu-miR-107-3p mmu-miR-138-5p mmu-miR-139-5p mmu-miR-154-5p mmu-miR-183-5p mmu-miR-1907 mmu-miR-31-5p mmu-miR-344d-3p mmu-miR-344e-3p mmu-miR-361-5p mmu-miR-362-5p mmu-miR-369-3p mmu-miR-410-3p mmu-miR-500-3p mmu-miR-670-3p
